Organism: Caenorhabditis elegans
Source: WormEnrichr library GO Biological Process GeneRIF Predicted zscore
Set type: genes predicted for the term from their co-expression with genes already linked to it

Genes (200):
aap-1, ani-2, apc-1, aspm-1, athp-1, athp-2, atl-1, B0001.2, bath-11, bath-12, bath-14, bath-19, bath-2, bath-21, bath-34, bath-7, bltp-2, btf-1, C08F8.3, C09D4.4, C16A11.3, C16A11.4, C16A11.5, C16C8.12, C18H2.2,
C27F2.7, C28A5.1, C30G12.6, C50B6.3, C50F2.2, cas-2, cep-1, citk-2, cku-70, clk-2, coh-3, coh-4, cpb-3, cyp-31A3, D1044.6, dcr-1, ddx-19, deps-1, dna-2, dog-1, dom-3, drh-3, drp-1, duo-1, duo-3,
egg-3, ego-1, eri-1, exo-1, F01G4.4, F25G6.9, F26G1.1, F45F2.10, F46B6.5, F52C6.3, F54D10.4, F54E12.2, F55A11.4, F56D2.2, F57C9.4, fbxa-197, fbxa-198, fbxa-206, gla-3, gld-3, gldr-2, glh-3, glp-1, gon-4, gsox-1,
H04D03.2, H05L14.2, har-2, hcp-1, hcp-2, hcp-4, herd-1, heri-1, him-1, him-17, hira-1, hpo-40, hrde-1, hrpk-2, htp-3, ima-1, ints-2, ints-4, ints-7, isw-1, K05C4.4, K06B9.4, K09D9.12, K11H3.4, K11H3.8,
K12D12.5, klc-1, klp-19, let-99, lex-1, lotr-1, lrg-1, M01F1.8, M116.5, memi-1, memi-2, met-2, mip-1, mip-2, morc-1, mre-11, msh-2, msh-5, msh-6, mut-7, nefr-1, nfx-1, nmy-2, nop-1, nos-1,
npp-10, npp-14, npp-15, npp-21, npp-6, ntl-2.2, orc-1, orc-4, parg-1, pgap-1, pgl-2, pid-4, pid-5, plk-1, pold-1, pole-1, polq-1, prg-1, puf-8, R06C7.2, R07B7.2, R10H10.7, R119.1, R11D1.1, rad-50,
rad-54.L, rcor-1, rev-3, rga-3, rmh-1, rod-1, rpap-2, rrf-3, rtel-1, sart-3, scc-1, sdha-2, sep-1, set-24, set-5, sin-3, smc-4, smc-5, smc-6, smgl-2, snpc-4, spd-5, sumv-1, T07C4.3, T16G12.6,
T23H2.3, T24D1.2, T26A5.2, tbc-2, tbcd-1, tim-1, tpp-2, vps-8, W05F2.6, wago-1, wee-1.3, wrn-1, xpf-1, Y110A7A.9, Y37H2A.18, Y43E12A.3, Y53C10A.1, Y57A10A.1, Y57A10A.4, ythc-2, zim-3, ZK973.1, ztf-1, ztf-20, zyg-9

Gene list: double-strand break repair (GO:0006302)
